Gene set: VEGFR -> NFATC Signaling
Species: Homo sapiens
Database: Enrichr library Elsevier Pathway Collection
Set type: genes taking part in a curated pathway
Resource: http://www.transgene.ru/disease-pathways/

Genes (21):
CDC42 COL18A1 GRB2 ITPR1 KDR MAP2K3 MAP2K6 MAP3K1 MAPK14 NFATC1 NFATC2 PLCG1 RASGRF1 RASGRP1 SHC1 SOS1 SRC VAV2 VEGFA VEGFC VEGFD
